# urethral tube epithelium of male

Organism: Mus musculus
Source: Alliance of Genome Resources curated wild-type expression
Aspect: anatomical structure

The urethral tube epithelium of male (syn: proximal urethral epithelium of male) (TS:21-TS:24) is the open, proximal part of the epithelium of phallic urethra of male that has canalised into a tube. This structure is distinct from the urethral plate epithelium: when the urethral plate epithelium opens, forming a lumen, it is referred to as the urethral tube epithelium. During development, the tube progresses distally as canalisation progresses distally. First seen at TS:21 in the proximal genital tubercle of male.

Genes expressed here (30):
- Efna1 (ephrin A1): (TS21, RNA in situ)
- Krt15 (keratin 15): (TS21, RNA in situ)
- Upk3a (uroplakin 3A): (TS23, RNA in situ)
- Six6 (sine oculis-related homeobox 6): (TS23, RNA in situ)
- Nr3c1 (nuclear receptor subfamily 3, group C, member 1): (TS23, RNA in situ)
- Dsc3 (desmocollin 3): (TS21, RNA in situ)
- Meis1 (Meis homeobox 1): (TS23, RNA in situ)
- 4933438K21Rik (RIKEN cDNA 4933438K21 gene): (TS21, RNA in situ)
- Gata2 (GATA binding protein 2): (TS23, RNA in situ)
- Krt5 (keratin 5): (TS21, RNA in situ)
- Rtn2 (reticulon 2 (Z-band associated protein)): (TS23, RNA in situ)
- Tspan12 (tetraspanin 12): (TS23, RNA in situ)
- Grid2 (glutamate receptor, ionotropic, delta 2): (TS21, RNA in situ)
- Nfib (nuclear factor I/B): (TS23, RNA in situ)
- Satb1 (special AT-rich sequence binding protein 1): (TS23, RNA in situ)
- Gja1 (gap junction protein, alpha 1): (TS21, RNA in situ)
- Elf3 (E74-like factor 3): (TS23, RNA in situ)
- Lhx4 (LIM homeobox protein 4): (TS23, RNA in situ)
- Krt6a (keratin 6A): (TS21, RNA in situ)
- Col17a1 (collagen, type XVII, alpha 1): (TS21, RNA in situ)
- Igfbp2 (insulin-like growth factor binding protein 2): (TS21, RNA in situ)
- Pitx2 (paired-like homeodomain transcription factor 2): (TS23, RNA in situ)
- Usf1 (upstream transcription factor 1): (TS23, RNA in situ)
- Gata3 (GATA binding protein 3): (TS23, RNA in situ)
- Cebpa (CCAAT/enhancer binding protein alpha): (TS23, RNA in situ)
- Wnt7a (WNT family member 7A): (TS21, RNA in situ)
- Smoc2 (SPARC related modular calcium binding 2): (TS21, RNA in situ)
- Ndrg2 (N-myc downstream regulated gene 2): (TS23, RNA in situ)
- Slc14a1 (solute carrier family 14 (urea transporter), member 1): (TS23, RNA in situ)
- Dlx6os3 (distal-less homeobox 6, opposite strand 3): (TS21, RNA in situ)

Identifier: EMAPA:31508
Parent terms: is a proximal urethral epithelium; part of epithelium of phallic urethra of male
